mmu05412 Arrhythmogenic right ventricular cardiomyopathy ARVC
Mus musculus, miEAA, miRWalk Pathways mature

microRNAs (29):
mmu-let-7b-5p mmu-miR-124-3p mmu-miR-136-5p mmu-miR-149-5p mmu-miR-15a-5p mmu-miR-17-5p mmu-miR-181a-5p mmu-miR-190a-5p mmu-miR-19b-3p mmu-miR-1a-3p mmu-miR-200a-3p mmu-miR-206-3p mmu-miR-210-3p mmu-miR-223-3p mmu-miR-24-3p mmu-miR-26a-5p mmu-miR-26b-5p mmu-miR-301b-3p mmu-miR-30e-5p mmu-miR-324-3p mmu-miR-340-5p mmu-miR-34a-5p mmu-miR-34b-5p mmu-miR-34c-5p mmu-miR-362-5p
mmu-miR-425-5p mmu-miR-758-3p mmu-miR-7b-5p mmu-miR-9-5p
